Organism: Homo sapiens
Source: Harmonizome dataset HMDB Metabolites of Enzymes
Set type: metabolite
Association: protein-metabolite associations by manual literature curation
Measurement: association by literature curation

Genes (34):
APOA1, APOA4, APOA5, APOB, APOC3, APOE, CD36, CEL, CES1, CETP, CPT1A, CPT1B, CPT2, DGAT1, DGAT2, LIPA, LIPC, LIPE, LIPF, LIPG, LPL, MGLL, MOGAT1, MOGAT2, MOGAT3,
MTTP, P4HB, PLB1, PNLIP, PNLIPRP1, PNLIPRP2, PNPLA3, PNPLA4, SLC27A1

Set: TG(18:2(9Z,12Z)/22:6(4Z,7Z,10Z,13Z,16Z,19Z)/22:4(7Z,10Z,13Z,16Z))
Link: http://www.hmdb.ca/metabolites/HMDB52822
